Organism: Caenorhabditis elegans
Source: WormEnrichr library GO Biological Process GeneRIF Predicted zscore
Set type: genes predicted for the term from their co-expression with genes already linked to it

Genes (200):
aat-5 abts-3 ace-2 aex-3 akap-1 apa-2 attf-4 B0198.3 bam-2 bug-1 C24A8.6 C34F6.10 C44H9.5 camt-1 cdh-1 ceh-14 cfi-1 ckr-2 cla-1 cls-3 cpna-5 cst-2 daf-3 daf-4 daf-5
daf-8 dep-1 dgk-1 dgk-3 dgk-5 dip-2 dlk-1 dmsr-8 dnbp-1 dyn-1 dys-1 egl-10 egl-19 egl-2 egl-44 egl-8 exc-5 F21D12.3 F28C1.3 F32B5.7 F46H5.4 F54C8.6 F54G2.1 fln-2 fmil-1
frm-3 frm-7 gap-1 gbb-1 gei-8 gfrl-1 gpa-7 gpb-1 gpcp-1 grk-2 H10E21.5 hda-4 hgap-2 hif-1 hlb-1 hlh-30 ida-1 ilcr-1 ist-1 jac-1 jph-1 K05F1.6 K09F5.6 K10C3.4 kcc-2
klp-4 kpc-1 let-756 lev-10 lin-14 lin-17 lin-2 lin-59 lrk-1 lrp-2 M02E1.1 madd-2 magi-1 max-1 mca-3 mdt-15 mgl-2 mig-38 miz-1 mml-1 mnk-1 mpz-1 mrp-1 mrp-2 myrf-2
nca-2 ncr-1 ncx-2 nep-11 nhl-3 nhr-119 nhr-157 nhr-45 nhr-88 nlg-1 nlr-1 nrx-1 nsy-1 olrn-1 par-1 pde-1 pde-3 pde-4 pde-6 pdfr-1 pef-1 pitp-1 plc-1 plx-1 plx-2
pry-1 ptl-1 ptp-1 ptp-3 qui-1 R04E5.8 rbc-1 rbf-1 rgs-6 rig-1 rpm-1 rpy-1 scd-1 sea-2 seb-3 sem-4 shn-1 sipa-1 slo-1 sma-9 spc-1 spv-1 sup-37 syd-1 syg-1
T04C9.1 T23F2.2 tax-6 tba-5 ten-1 tmc-1 toe-4 tom-1 tpa-1 tps-1 trk-1 trp-2 tub-2 twk-2 unc-10 unc-103 unc-104 unc-13 unc-14 unc-16 unc-18 unc-2 unc-31 unc-33 unc-36
unc-44 unc-51 unc-53 unc-64 unc-7 unc-70 unc-73 unc-79 unc-80 unc-9 vab-15 vhp-1 vps-50 wdfy-3 xbx-5 Y105C5A.15 Y39G10AR.11 Y43F8C.3 Y54G2A.26 Y64G10A.7 zag-1 ZC190.4 zfh-2 zfp-1 zoo-1

Gene set: protein import into nucleus (GO:0006606)
